Set: Leukonychia
Species: Homo sapiens
Database: Harmonizome dataset DisGeNET Gene-Phenotype Associations
Description: White discoloration of the nails. (Human Phenotype Ontology, HP_0001820)
Link: https://www.disgenet.org/browser/0/1/0/C0240182
Set type: phenotype
Association: gene-phenotype associations curated from genetic association studies
Measurement: genetic association by data aggregation from genome-wide association and other genetic association studies

Genes (9):
CAST GJA1 GJB2 KANK2 KIF11 PEX1 PEX6 PLCD1 TRPS1
